Phenotype: abolished protein localization to meiotic spindle pole body during anaphase II
Species: Schizosaccharomyces pombe
Database: PomBase single-locus phenotype annotations
Description: A cell phenotype in which the localization of a protein to the meiotic spindle pole body is abolished during anaphase of the second meiotic nuclear division.
Identifier: FYPO:0007246
Synonyms: abolished protein localisation to meiotic spindle pole body during anaphase II; abolished protein localization to meiotic SPB during anaphase II; protein localization to meiotic spindle pole body abolished during anaphase II
Parent terms: is a abolished protein localization to meiotic spindle pole body

Genes whose perturbation gives this phenotype (1):
- cdc11 (SIN component scaffold protein cdc11): cdc11-123 (amino_acid_mutation, Not assayed or wild type, microscopy) PMID:20980623
